Organism: Homo sapiens
Source: Orphanet rare diseases and associated genes

Associated genes (1):
- MTR (5-methyltetrahydrofolate-homocysteine methyltransferase): disease-causing germline mutation(s), PMID:20301503

Disease: Methylcobalamin deficiency type cblG
Identifier: ORPHA:2170
Parent terms: is a Homocystinuria without methylmalonic aciduria
